Pregnenolone
Homo sapiens, Harmonizome dataset MW Enzyme Metabolite Associations

Link: https://www.kegg.jp/entry/C01953
Set type: metabolite
Association: protein-metabolite associations from low-throughput or high-throughput metabolomics studies
Measurement: association by data aggregation

Genes (8):
- CYP11A1 (cytochrome P450 family 11 subfamily A member 1)
- CYP17A1 (cytochrome P450 family 17 subfamily A member 1)
- CYP21A2 (cytochrome P450 family 21 subfamily A member 2)
- CYP7B1 (cytochrome P450 family 7 subfamily B member 1)
- HSD3B1 (hydroxy-delta-5-steroid dehydrogenase, 3 beta- and steroid delta-isomerase 1)
- HSD3B2 (hydroxy-delta-5-steroid dehydrogenase, 3 beta- and steroid delta-isomerase 2)
- STS (steroid sulfatase)
- SULT2B1 (sulfotransferase family 2B member 1)
